# 8-oxo-7,8-dihydroguanosine triphosphate pyrophosphatase activity

Organism: Homo sapiens
Source: Gene Ontology annotations
Aspect: molecular function
Evidence codes: IBA biological aspect of ancestor; IDA direct assay; IEA electronic annotation

Catalysis of the reaction: 8-oxo-7,8-dihydroguanosine triphosphate (8-oxo-GTP) + H2O = 8-oxo-7,8-dihydroguanosine diphosphate (8-oxo-GDP) + phosphate. 8-oxo-7,8-dihydroguanosine triphosphate (8-oxo-GTP) is the oxidised form of the free guanine nucleotide and can act as a potent mutagenic substrate for transcription.

Genes annotated directly (2):
- NUDT1 (nudix hydrolase 1): enables, IDA PMID:10373420; IDA PMID:22556419; IEA; IBA
- NUDT15 (nudix hydrolase 15): enables, IDA PMID:22556419; IBA; IEA

Identifier: GO:0008413
Synonyms: 7,8-dihydro-8-oxoguanine-triphosphatase activity; 8-oxo-7,8-dihydroguanine triphosphatase activity; 8-oxo-7,8-dihydroguanosine triphosphatase activity; 8-oxo-GTPase activity
Parent terms: is a nucleoside triphosphate diphosphatase activity
